TG(20:4(5Z,8Z,11Z,14Z)/20:4(8Z,11Z,14Z,17Z)/22:5(4Z,7Z,10Z,13Z,16Z))
Homo sapiens, Harmonizome dataset HMDB Metabolites of Enzymes

Link: http://www.hmdb.ca/metabolites/HMDB54290
Set type: metabolite
Association: protein-metabolite associations by manual literature curation
Measurement: association by literature curation

Genes (34):
- APOA1 (apolipoprotein A1)
- APOA4 (apolipoprotein A4)
- APOA5 (apolipoprotein A5)
- APOB (apolipoprotein B)
- APOC3 (apolipoprotein C3)
- APOE (apolipoprotein E)
- CD36 (CD36 molecule (CD36 blood group))
- CEL (carboxyl ester lipase)
- CES1 (carboxylesterase 1)
- CETP (cholesteryl ester transfer protein)
- CPT1A (carnitine palmitoyltransferase 1A)
- CPT1B (carnitine palmitoyltransferase 1B)
- CPT2 (carnitine palmitoyltransferase 2)
- DGAT1 (diacylglycerol O-acyltransferase 1)
- DGAT2 (diacylglycerol O-acyltransferase 2)
- LIPA (lipase A, lysosomal acid type)
- LIPC (lipase C, hepatic type)
- LIPE (lipase E, hormone sensitive type)
- LIPF (lipase F, gastric type)
- LIPG (lipase G, endothelial type)
- LPL (lipoprotein lipase)
- MGLL (monoglyceride lipase)
- MOGAT1 (monoacylglycerol O-acyltransferase 1)
- MOGAT2 (monoacylglycerol O-acyltransferase 2)
- MOGAT3 (monoacylglycerol O-acyltransferase 3)
- MTTP (microsomal triglyceride transfer protein)
- P4HB (prolyl 4-hydroxylase subunit beta)
- PLB1 (phospholipase B1)
- PNLIP (pancreatic lipase)
- PNLIPRP1 (pancreatic lipase related protein 1)
- PNLIPRP2 (pancreatic lipase related protein 2 (gene/pseudogene))
- PNPLA3 (patatin like domain 3, 1-acylglycerol-3-phosphate O-acyltransferase)
- PNPLA4 (patatin like domain 4, phospholipase and triacylglycerol lipase)
- SLC27A1 (solute carrier family 27 member 1)
